GO term: protein localization to vacuolar membrane
Species: Sus scrofa
Database: Gene Ontology annotations
Description: A process in which a protein is transported to, or maintained in, a location within a vacuolar membrane.
Identifier: GO:1903778
Synonyms: protein localisation in vacuolar membrane; protein localisation to vacuolar membrane; protein localization in vacuolar membrane
Parent terms: is a protein localization to membrane; is a protein localization to vacuole
Aspect: biological process
Evidence codes: IEA electronic annotation

Genes annotated directly (1):
- SH3GLB1 (SH3 domain containing GRB2 like, endophilin B1): involved in, IEA
